Organism: Mus musculus
Source: miEAA, TransmiR Transcription factors precursor

microRNAs (20):
- mmu-mir-151
- mmu-mir-1946b
- mmu-mir-3057
- mmu-mir-3061
- mmu-mir-3077
- mmu-mir-3084-2
- mmu-mir-3086
- mmu-mir-340
- mmu-mir-350
- mmu-mir-664
- mmu-mir-678
- mmu-mir-6911
- mmu-mir-693
- mmu-mir-6990
- mmu-mir-6994
- mmu-mir-702
- mmu-mir-7030
- mmu-mir-7048
- mmu-mir-7068
- mmu-mir-8107

microRNA set: Tbx19
